microRNA set: GO0061003 positive regulation of dendritic spine morphogenesis
Species: Homo sapiens
Database: miEAA, miRWalk GO mature

microRNAs (22):
- hsa-miR-192-5p
- hsa-miR-484
- hsa-miR-1296-5p
- hsa-miR-92b-3p
- hsa-miR-92a-3p
- hsa-miR-222-3p
- hsa-miR-215-5p
- hsa-miR-130b-3p
- hsa-miR-93-5p
- hsa-miR-30b-5p
- hsa-miR-128-3p
- hsa-let-7f-5p
- hsa-miR-19b-3p
- hsa-miR-186-5p
- hsa-miR-10a-5p
- hsa-miR-16-5p
- hsa-miR-138-5p
- hsa-miR-21-5p
- hsa-miR-1-3p
- hsa-miR-124-3p
- hsa-miR-34a-5p
- hsa-miR-340-5p
